GO term: plasma cell differentiation
Species: Mus musculus
Database: Gene Ontology annotations
Description: The process in which a B cell acquires the specialized features of a plasma cell. A plasma cell is a lymphocyte which develops from a B cell and produces high amounts of antibody.
Identifier: GO:0002317
Parent terms: is a mature B cell differentiation involved in immune response
Aspect: biological process
Evidence codes: IDA direct assay; IMP mutant phenotype

Genes annotated directly (9):
- Cmtm7 (CKLF-like MARVEL transmembrane domain containing 7): acts upstream of or within, IMP PMID:32022930
- Enpp1 (ectonucleotide pyrophosphatase/phosphodiesterase 1): involved in, IMP (part of inflammatory response to antigenic stimulus; part of defense response to protozoan; occurs in bone marrow) PMID:29259245
- Itm2a (integral membrane protein 2A): acts upstream of or within, IMP (occurs in spleen) PMID:24831988
- Jmjd1c (jumonji domain containing 1C): involved in, IMP PMID:35995859
- Lgals1 (lectin, galactose binding, soluble 1): acts upstream of or within, IDA (occurs in spleen; results in acquisition of features of B cell) PMID:21753146
- Lgals8 (lectin, galactose binding, soluble 8): acts upstream of or within, IDA (occurs in spleen; results in acquisition of features of B cell) PMID:21753146
- Nfkbiz (nuclear factor of kappa light polypeptide gene enhancer in B cells inhibitor, zeta): involved in, IMP PMID:25124037
- Nkx2-3 (NK2 homeobox 3): acts upstream of or within, IMP PMID:10926756
- Stat3 (signal transducer and activator of transcription 3): involved in, IMP PMID:35995859
